PMC7940623-41467 2021 21725 MOESM11 ESM.xlsx-Extended Data Table 9 regulons-POU4F1 Extended POU4F1
Homo sapiens, Enrichr library Rummagene transcription factors

Study: PMC7940623
Set type: gene sets mined from supplementary tables of open-access papers
Resource: https://rummagene.com/

Genes (102):
ONECUT2, PPTC7, CDH9, FAM135A, OSBPL1A, CDC42BPA, PTPRO, TCERG1L, ZNF385B, TPBGL, RAB9B, UBASH3B, KITLG, SNTB2, HIVEP2, RASA1, EFNB2, KIRREL3, AP1S2, SLC17A6, GRAMD1B, ISLR2, MTMR11, LINGO1, CA10,
PXN, SPRED2, ABLIM3, ABTB2, CDH10, NIPAL3, CDIN1, KIF5C, STX11, PDE4D, TMEFF1, LMTK1, HIVEP1, RPH3A, GABRA3, SETD1B, PRUNE2, KCND3, NACC2, CPLX1, LRFN5, HIC2, SGMS2, PBX3, MSANTD3-TMEFF1,
STAC2, PPM1E, RTN4RL1, SEMA3E, PURG, POU4F2, CCDC122, TMEM132E, GAL3ST1, SLIT1, SMUG1, HOXA5, ZNF629, OLFM1, ADAR, AK5, AHCYL1, DRGX, TMEM200A, LMO1, PLEKHM1, UNC5A, PTPN3, RAP1GAP, RAPH1,
FIGN, ELMO1, ASXL3, SLC1A2, RIMS1, GFOD1, DGKK, LUZP1, AHNAK2, FGF12, CDC42EP3, ZNF804A, TRIB2, ZFHX3, MYO1D, SORBS2, DEFB136, RAP2A, TMEM266, ARHGEF7, SOX11, MAML2, GRIP1, BDP1, KCNB1,
MKX, BICD1
